Organism: Homo sapiens
Source: Enrichr library DisGeNET
Set type: genes associated with a disease
Resource: https://www.disgenet.org

Genes (11):
ERCC1, BIVM-ERCC5, POLH, RRM1, ERCC5, NR1H2, ERCC4, BRCA1, CCNH, FEN1, XRCC1

Set: Xeroderma pigmentosum, group G
